Organism: Homo sapiens
Source: Enrichr library Virus-Host PPI P-HIPSTer 2020
Set type: human proteins that interact, or are predicted to interact, with a virus or viral protein
Resource: http://phipster.org/

Genes (34):
ARHGEF4, HSP90AA1, NUCLEOLIN, ESR1, STAT3, SFN, YWHAE, SRC, YWHAB, YWHAQ, EP300, PFAS, YWHAG, GSK3B, ATM, HNRNPA0, TRIB3, STAT1, CSNK2A1, YWHAH, YWHAZ, CTNNB1, BRCA1, GRB2, HNRNPA3,
BAG3, ARRB2, SYNCRIP, B2M, TRIM28, CDK2, FN1, ELAVL1, APP

Set: Human herpesvirus 4 type 2 EBNA-1
